# Abnormal dense granule content

Organism: Homo sapiens
Source: Human Phenotype Ontology gene annotations

A deviation from the normal contents of the platelet alpha granules, which normally contain adenosine triphosphate (ATP), adenosine diphosphate (ADP), serotonin, calcium, and pyrophosphate, which are secreted when platelets are activated.

Genes with this phenotype in their diseases (1):
- RUNX1 (RUNX family transcription factor 1): hereditary thrombocytopenia and hematological cancer predisposition syndrome associated with RUNX1 (OMIM:601399, 14/14)

Identifier: HP:0012529
Parent terms: is a Abnormal dense granules
